# severe combined immunodeficiency 105

Organism: Drosophila melanogaster
Source: Alliance of Genome Resources disease annotations
Evidence codes: IEA electronic annotation

A severe combined immunodeficiency that is characterized by onset of recurrent infections in early infancy and that has material basis in homozygous or compound heterozygous mutation in the PTPRC gene on chromosome 1q31.

Associated genes (1):
- Ptp69D (Protein tyrosine phosphatase 69D): implicated via orthology, IEA based on PTPRC (Hsa)

Identifier: DOID:0061074
Synonyms: IMD105; IMMUNODEFICIENCY 105
Parent terms: is a autosomal recessive disease; is a severe combined immunodeficiency
